somatic muscle cell
Drosophila melanogaster, FlyBase phenotype annotations (phenotypic class, or the anatomical structure affected)

Muscle cell that serves to change the position of some part of the body. These cells are usually attached to the body wall. Fibers of somatic muscles are multinucleate, with the contractile material grouped into fibrils.

Identifier: FBbt:00005073
Synonyms: skeletal muscle cell; Somatic and visceral muscles appear striated (Miller, 1950).
Parent terms: is a muscle cell; is a syncytium; part of somatic muscle
Child terms with annotated genes: posterior spiracle retractor muscle cell (1); larval somatic muscle cell (238); adult somatic muscle cell (149); synchronous muscle cell (25); asynchronous muscle cell (54); embryonic somatic muscle cell (43)
Further genes annotated only to more specific terms: 357

Genes whose perturbation gives this phenotype (24):
- Actn (alpha actinin): Actn<6> PMID:2112549; Actn<8> PMID:2112549; Actn<5> PMID:2112549; 1 more
- cdm (cadmus): cdm<unspecified> PMID:14602676
- Col4a1 (Collagen type IV alpha 1): Col4a1<del.hs> (larval stage) PMID:8887326
- E-1a: E-1a<E-1a>
- fon (fondue): fon<MB11923> (wandering third instar larval stage) PMID:27585844
- heca (headcase): heca<43> PMID:8575315; heca<117> PMID:8575315; heca<97> PMID:8575315; 1 more
- if (inflated): if<SEF> PMID:9539430; if<k27e> PMID:7750648; if<2B1> (larval stage) PMID:9539430; 2 more
- insc (inscuteable): insc<22> (dorsal) PMID:7615665; insc<8> (dorsal) PMID:7615665; insc<8> (lateral) PMID:7615665; 2 more
- Mef2 (Myocyte enhancer factor 2): Mef2<22-21> PMID:7729689; Mef2<X1> PMID:7729689
- Miro (Mitochondrial Rho): Miro<B682> (larval stage) PMID:16055062
- mod (modulo): mod<L8> PMID:7813788; mod<L6> PMID:7813788
- mys (myospheroid): mys<ts93> (heat sensitive) PMID:6811687; mys<11> PMID:7750648
- Ndg (Nidogen): Ndg<Δ1.4> (larval stage) PMID:30567930
- pcs (parcas): pcs<unspecified> PMID:14602676
- Prm (Paramyosin): Prm<1> PMID:12642615
- retn (retained): retn<1> (germline clone) PMID:10477301; retn<2> (germline clone) PMID:10477301
- rho (rhomboid): rho<5> (dorsal) PMID:8426233
- rost (rolling stone): rost<30A> PMID:7671823; rost<30A> PMID:8817453
- shi (shibire): shi<1> PMID:28305650
- sns (sticks and stones): sns<23> PMID:7671823; sns<12> PMID:7671823; sns<17> PMID:7671823; 12 more
- Syx1A (Syntaxin 1A): Syx1A<06737> PMID:7834751
- TER94 (Transitional endoplasmic reticulum 94): TER94<P134L.sfGFP> PMID:33479240
- tin (tinman): tin<EC40> (larval stage) PMID:7915669
- wg (wingless): wg<l-17> PMID:8582292
